Kinase: WNK2 (WNK lysine deficient protein kinase 2)
Species: Homo sapiens
Database: KEA3, HIPPIE library
Content: binding partners from HIPPIE

Interacting proteins (19):
- ABL1 (ABL proto-oncogene 1, non-receptor tyrosine kinase)
- ATXN1 (ataxin 1)
- FYN (FYN proto-oncogene, Src family tyrosine kinase)
- GNA11 (G protein subunit alpha 11)
- HNRNPL (heterogeneous nuclear ribonucleoprotein L)
- HSPA9 (heat shock protein family A (Hsp70) member 9)
- KLHL2 (kelch like family member 2)
- KLHL3 (kelch like family member 3)
- PKM (pyruvate kinase M1/2)
- PSMC3 (proteasome 26S subunit, ATPase 3)
- SGK1 (serum/glucocorticoid regulated kinase 1)
- SLC43A3 (solute carrier family 43 member 3)
- SMC1A (structural maintenance of chromosomes 1A)
- SPDL1 (spindle apparatus coiled-coil protein 1)
- TRIM25 (tripartite motif containing 25)
- TSC22D4 (TSC22 domain family member 4)
- UBE2I (ubiquitin conjugating enzyme E2 I)
- WNK1 (WNK lysine deficient protein kinase 1)
- YWHAZ (tyrosine 3-monooxygenase/tryptophan 5-monooxygenase activation protein zeta)
